Organism: Homo sapiens
Source: ChEA3 tissue library, colon
Content: genes co-expressed with the factor in samples of this tissue

Co-expressed genes (300):
SYT4, POU3F2, ZIC4, SOX2, TUBB2B, PAX3, ZIC3, PAX7, GSX2, TMSB15A, RP11-216N14.5, MEGF10, GDF3, SLC32A1, CACNG7, DCX, LBX1, TRAPPC13P1, TUBA1A, SOX3, UNCX, TTYH1, PHF21B, TAGLN3, SCRT1,
HES5, CELF3, ROBO3, SCRT2, GPR50, IGLON5, SLC6A5, PTF1A, MAGEL2, IRX1, FGFBP3, NKAIN1, PLPPR3, SEMA5B, NSG2, PRDM13, PDZD4, MYT1, BTBD17, STMN4, FNDC5, LRRC4B, TKTL1, DCC, CRMP1,
ELAVL3, SLC17A6, HOXC10, GPC2, NKAIN4, FABP7, PTPRZ1, DPYSL4, TMEM196, ADGRA1, NHLH1, VANGL2, GPR173, GAD2, FAM181A, GDAP1L1, MAP6, CRYGEP, CAMKV, CRYGD, CRB2, IGFBPL1, MAP2, KIF1A, CNTFR,
CRYGC, SDK2, GNG3, DLL3, MAGED4B, MSI1, ARK2C, CCDC140, CRYGFP, CNTN2, CELSR2, ACTL6B, SLC7A3, WNT7B, WNT7A, PAX6, DPYSL5, NUDT10, ST8SIA2, P2RX3, POU4F1, APLP1, RHBDL3, POU3F3, SEPTIN3,
BSN, RCOR2, TMEM151B, SLITRK1, NEUROG2, GAP43, SPSB4, FZD10, RFX4, PLP1, NHLH2, NEUROD4, SCUBE2, HES6, CCDC160, SOX1, GPM6B, IGDCC3, CCDC184, PCBP4, KCNH8, NCAN, NCAM1, STMN2, KIF5C,
BEX1, KIF5A, CHRNA4, SLIT1, CRABP1, RND2, MLLT11, RP11-546B8.6, MEX3A, FBLL1, LAMP5, PCDH8, NES, MGAT5B, RGMA, XKR7, LRRC55, C6orf118, SYT2, CERS1, ASTN1, NACAD, APC2, CENPVL1, RP11-141O19.1,
ROBO2, INA, ATP1A3, LRRN1, EFNB3, PIANP, BRSK1, TFAP2B, SBK1, ELAVL4, PAK3, DRD2, CSRNP3, TMEM185AP1, IRX3, MAGED4, NEUROG1, MYCN, SYP, STOX2, MAPK8IP2, ARHGAP33, AFF2, FEZ1, SALL2,
FIMP1, CTNND2, SYT11, PCDHA3, INSM1, HDAC6, GRIA2, CTSLP4, PNMA8A, RAB6B, SALL1, RAB3C, ZNF423, TLCD3B, RP3-403A15.5, ZDHHC22, ANOS1, RGS8, SMOC1, MAGED1, PJA1, EPHB1, ASIC4, FAM219A, DISP3,
FAM181B, NUDT11, KCNC1, GDI1, KRTAP21-1, FAM131B, PCDHGB6, EPHA3, RIMS3, MTCL3, OR7E101P, SRRM4, LLGL1, CNIH2, LHX5, NREP, TUBB3, NAP1L3, OR4A11P, MAPK8IP1, HOXB1, RARB, FGD1, WASF3, GAREM2,
NTRK2, ADD2, CACNG4, NLGN3, SHISA7, GNG4, BRSK2, DMRTC1B, DNER, NPAS3, RTL5, MSANTD3-TMEFF1, MEIS3, DLGAP1, ATCAY, EFS, TAFA5, SLC1A2, PPP1R17, LL0XNC01-240C2.1, ZMYM3, SV2A, KLHL1, GAL3ST3, LHX1,
PRR36, KLHDC8A, SEZ6L, ANKRD6, SP9, CADM4, PCDHB2, IRX5, KRTAP10-7, FRMPD3, LIN7A, PCDHA2, KCNJ9, RPL10, TTBK1, CTNNA2, GRID2, ARNT2, CLCN4, SCG3, MAGED2, GSX1, PCDHA11, PTPRS, MRPL9P1,
CSPG5, CELSR3, DLG4, SORCS3, TUBB, DNMT3B, KIF3C, ADCYAP1R1, SRGAP3, L1CAM, ERBB4, GUCA1A, TUBB4A, MEX3B, TH, HOXC4, CPLX2, GRIA1, NRIP3, HRH3, C1QL4, C14orf132, SOX11, ENO2, PAX2

Transcription factor: ZIC1 (Zic family zinc finger 1)
